PMC7553275-ppat.1008851.s008.xlsx-UP aafA Genes overlap-Common To Ileum And Colon
Homo sapiens, Enrichr library Rummagene signatures

Study: PMC7553275
Set type: gene sets mined from supplementary tables of open-access papers
Resource: https://rummagene.com/

Labelled up (17):
- CCDC28A (coiled-coil domain containing 28A)
- CDA (cytidine deaminase)
- TFF3 (trefoil factor 3)
- SPINT2 (serine peptidase inhibitor, Kunitz type 2)
- COX6A1 (cytochrome c oxidase subunit 6A1)
- VAMP5 (vesicle associated membrane protein 5)
- RABAC1 (Rab acceptor 1)
- LURAP1L (leucine rich adaptor protein 1 like)
- SERPINA3 (serpin family A member 3)
- SRSF5 (serine and arginine rich splicing factor 5)
- REG4 (regenerating family member 4)
- ZNHIT1 (zinc finger HIT-type containing 1)
- ANAPC11 (anaphase promoting complex subunit 11)
- GUCA2A (guanylate cyclase activator 2A)
- CNN3 (calponin 3)
- S100A14 (S100 calcium binding protein A14)
- EBP (EBP cholestenol delta-isomerase)
